# Skeletal_muscle (part 3 of 5)

Organism: Homo sapiens
Source: Enrichr library Jensen TISSUES
Set type: genes or proteins expressed in a tissue or cell type
Resource: http://tissues.jensenlab.org/

Genes, continued:
CRYBB3, H1-3, MAZ, HNRNPA3, PMS2, DOK6, SUSD3, AP1M1, LINC02903, SPATA3, FCGR2B, TLE1, CASP10, IQCE, CERS2, GOT1L1, RPRM, ITM2C, DDX27, NDUFB9, POLR1G, GMFG, PNRC2, HEY2, USP38,
TNFRSF19, THEMIS2, DGKG, AEBP2, KCNQ2, H3C10, TEAD3, AVEN, SKP1, RPL41, TAF1C, BCL3, C5orf24, KIF15, CADM2, RAB11FIP1, YOD1, XRCC3, EMP3, CDK2, EPHB3, SETD7, HIVEP3, C17orf78, CBLIF,
FANCI, CNTRL, PA2G4, VPS26A, SCUBE2, RCOR2, ANO8, NOL7, TRIM41, HSPA4, RAD51AP2, LSAMP, TMEM87A, RPL37A, TFF1, GPATCH3, XRCC5, PRR11, SIRPB1, PRKCSH, TEX261, ATP13A4, TRIM45, ACADM, PSMC4,
PRY2, ENKD1, ACAA2, TRPM5, C11orf52, DMRTB1, BRAT1, EIF4G3, LPAR6, KMT5A, MLLT3, TTC7B, KRTAP27-1, LTB4R2, PLA1A, ZNF700, GJB6, UFL1, KIFC3, GLRX2, GPAA1, CALCRL, PGK1, TECR, MGAT2,
RAD51B, SP110, EEF2, SH3BGRL, HIBADH, WDR24, IRX1, TFPT, PRMT2IP, GOLGA7, TPGS2, ZFP14, SLC30A6, SGK2, DAPL1, OVOL2, FBXO31, UVRAG, PPP2R3A, RAB25, RBL1, ZNF845, SLC50A1, PAIP2B, RAB3IL1,
SYNGR2, MFN1, PITPNA, NREP, GLMP, LRP1B, WNT5B, IL17RD, APBB2, SHISA3, PARP6, NT5C3B, AKTIP, QPCT, UBIAD1, KLHL14, ZRANB3, SCNM1, POMT2, MRPS7, PSMD9, L3MBTL2, CCDC107, ATP8A2, MMP16,
ABTB2, ZNF692, PERP, QSOX2, RPUSD2, OAS2, ME3, TERT, DDX24, CEACAM8, STARD6, GPR137C, FOXN2, SLC39A14, SSX2, PKD1P1, TNNI2, PALM, BAALC, ANKHD1, FAT4, NUP88, TSPYL5, ATP6V0E1, FOXL1,
TOR1AIP1, SSC5D, ZNF143, TSHZ3, S100A8, H4C4, ANKRD33, TF, ZNF726, CDK16, LRRTM3, OTOL1, WDR26, PKHD1, TFPI2, KLC1, MCCC2, PHF20, LYZ, SV2A, ZNF736, LRRC8B, C15orf32, ADIPOR1, BST1,
PODNL1, DNAJC15, DENND2C, TULP3, ACTC1, TIPRL, ZDHHC18, SEC23A, NELL2, ASH2L, PRSS23, PRR18, AKAP14, SPEN, JAGN1, ZCCHC4, DNAH11, SMURF1, MAPK11, PRR16, ZSCAN31, TMCC1, HOXD9, ABCC2, FAM53C,
DHX29, ZNF362, OTP, MYCBPAP, AJUBA, MYLK, N4BP3, LRAT, ARMC8, VPS50, CDH6, PFKP, SLC37A3, AOX1, KIF1C, CNOT3, FBXL22, CD200, COL4A2, H2BC7, ZBED10P, SFXN1, TEKT3, ARMCX2, CDKN2C,
GPD2, LRP1, LRRC72, NLRX1, NDUFA10, UGCG, MYH4, RPL11, ECM2, CRNN, BMX, ZFAND3, PRKACB, TMEM139, OR6M1, A8MW02, TMIGD2, RIMS2, TOMM5, CELSR2, ZNF768, FLNB, SHFL, SPRY1, ZC3HAV1L,
FOXK1, SWSAP1, MED7, NMD3, PIGH, PDHB, FBXL9P, FBXO7, FAM3D, ST6GALNAC3, RAPGEF2, PRR4, IRX5, DCAF1, ARHGAP36, POLR3D, CORO6, FGD3, LCOR, EFNA4, KCNN3, AXL, MARCKSL1, SCN3A, GDA,
TSTD1, FAM217B, CEP164, AP1B1, LINC01549, SLC25A46, SPDYE2, ACSL1, EVI2B, CCL4, A8MZ04, NLGN1, NDUFC1, IFNAR1, CDIPT, TNFSF13, TRIM49C, PRRX1, SNF8, TSLIG3A, NUBP1, SKAP2, PNRC1, LYPLA1, HHIP,
CAPZA2, IPO7, PPP2R5D, MAML2, SRRM5, WEE1, NPVF, FLAD1, TPD52L2, PTDSS2, GC, ZBTB33, LSM5, SIAE, TUT1, SAMSN1, PCID2, SLC2A4, TAB3, FCMR, ITIH3, TRAPPC5, NEUROG2, ZNF365, TDP2,
SNN, EIF4G2, AFAP1, NAXE, RNF169, NEK1, BMS1, ANGPTL8, IFITM2, ARHGEF2, TM2D2, ABHD12B, GFI1, CCDC144A, NPPA, AARS1, VCP, AGRN, VSIG4, SERPINB6, RPP14, EFEMP2, MYL12A, CAMK2G, FLRT2,
HEATR1, C6orf120, VPS37A, PGAP4, RYR3, TBC1D9, NPY4R, SHISAL2B, RBM33, ZNF599, DNAJB14, HOXB6, TPRX1, C10orf71, OGDH, ZMAT5, ZNF567, TMEM127, HOXD1, TRIM33, CCT6A, ZNF513, RIC8B, SERPINB1, MYCT1,
TTC39B, PPA1, MXD3, FXN, CYP4B1, ANPEP, SLC4A7, SWAP70, KLK14, TRAF3, OCIAD2, IKZF3, IDH3G, RO60, PYCR2, CIAO1, KLK5, ATP4A, SORL1, PIGT, SIX3, FGG, FAM182B, BET1, PSKH1,
SASH3, ACER2, UTS2B, COL20A1, C19orf44, USP9X, LYPLA2, KLHL26, CT47A2, BOLA1, PCSK4, HAPLN1, UBE2O, WDR25, HPCAL1, PFKM, P2RX2, HOGA1, HFM1, E9PAM4, FASTKD2, B4GALNT4, WRNIP1, TET2, GPR176,
HNRNPA1, RDM1, VILL, C5orf63, STAT3, DDB1, TRPV4, TNR, NFX1, LMNTD1, FLCN, HSBP1, GIMAP1, TOPAZ1, RCC2, RASSF2, HDAC4, KLF7, LIG1, TARS1, CCT4, GNA13, GSTT2, PLVAP, KMO,
MORN2, RAF1, UQCRC2, GAB2, ZNF423, SCRG1, PLPP7, PCYT1A, CHPF2, CHRNG, PELI2, SKA3, GSN, LMNB1, CTPS2, CC2D1B, CACFD1, NMB, SLC35A5, BCAM, CNPY4, ARHGAP35, DCTN2, PBXIP1, EHMT2,
BTN3A3, RBM25, CCDC184, CFAP144P1, RBM12B-AS1, NLRP12, MRPS22, CYP24A1, ANKLE1, CD109, FAM117A, PUS10, COG8, SH2D4A, ACOXL, ADTRP, ANKRD50, SLC25A22, SLC25A51, CYTH2, LEPR, ANKRD35, ERAP1, SRF, NPY2R,
ITGA1, MINDY1, RPL23, TUT4, GULP1, SLC35B3, DNA2, APOL3, GALNT10, WDR62, PAX4, LPAR2, TBCB, MB, RALGDS, MAPK12, C15orf40, CCDC159, PPP1R2, CSRNP3, MAGIX, IRAK4, TTLL1, NAPRT, YWHAZ,
PCOLCE, SIX6, SLC29A3, SEMA4B, NOL9, SERPINB10, ZMYM2, PRKCZ, NAV1, STAR, MORC2, SHISA2, SAMD7, TMEM232, LRRC37B, ADM, CARD16, KLRC3, URGCP, L3HYPDH, MAPK4, PEX7, EPG5, BAP1, BOLA3,
ZNF292, LTA4H, MORC4, EMID1, MIER3, CDH8, KRTAP2-2, KANK3, TIMP1, FAM234A, PRKAR1B, ZNF264, NBL1, ZMYND19, RB1, NUDT19, H2AC21, UQCRFS1, RPS2, SIRPB2, MTERF3, KCNH3, KDM4A, SF1, CPNE8,
SEMA4G, WNT16, MRPL47, INSYN1, HPS5, ERGIC1, ATP5ME, BPHL, RPS4X, CUX2, TPRG1L, PDPN, TBC1D22B, TM9SF2, RBM10, SYPL1, DAG1, HLA-DQA1, C2CD4B, CCNL2, CPM, ATG4D, STT3A, PARP3, NAGLU,
ZNF662, NCK2, CDCP1, WWC3, GZF1, BATF, POLB, LRRC30, DGKZ, ARAP3, SLC39A3, UROC1, TOP3A, LRCH1, KCNAB2, GALT, PDE4A, CENPA, C11orf65, CFAP45, SKIC3, COPZ1, TLR2, TMEM230, AASS,
ERG, CNMD, OR6F1, RCOR3, AGL, RHPN1, OSBPL9, NDN, PROSER1, SLC6A7, SPOUT1, SLCO3A1, B4DNW2, TAS2R13, POLR3B, C9orf153, UBE2D4, HACE1, CISD2, MDM4, ECT2, KIF20B, TATDN1, PINK1, BMI1,
TTC12, PRKACG, ZNF627, GSDMA, PJA1, CNTN3, GPC3, NSUN2, VSTM2L, BAD, KIRREL2, GPR107, ZBTB6, WIPF1, PPFIBP1, ABCB5, FAM194C, LEMD3, PHF1, FOXD3, ACTR1A, PKD2L1, KCMF1, ZNF300, DPM3,
MPG, METTL6, KIF21B, SMCO2, PGAP3, DTWD1, PLEKHS1, NFKB2, PLCG2, TAMM41, POPDC2, FAM110A, CTDSP2, FAM177A1, IFT27, ZKSCAN8, ITGB8, KDM6B, ARL6IP6, CGAS, NXF1, WNT10B, SPRED1, FAM120B, CEP192,
LOC100132247, ACSF3, IFI27L2, RPRD1B, MESD, WRN, GARIN1B, MCM2, TMEM141, BTBD6, PXMP4, THRSP, ZNF41, RNF215, TENM1, PTGES3L-AARSD1, GINM1, RNF113A, PIERCE1, FUT3, PPP4R3B, USP7, HOXA7, SPPL2A, SULT1C4,
RBM23, C7orf25, TNNT1, FBLN7, DEFA4, BNIP5, FARP2, PRKAG1, GDE1, TFB2M, ZSCAN21, FCRL4, CD2AP, TBK1, THUMPD1, NKX2-4, ARHGEF40, NPRL3, PTPRCAP, MYL2, STX16, F13A1, VPS33B, TRIM56, SKIDA1,
Q8NAS8, FHL3, NPC1, CTSF, ATXN2, APOA2, SLC25A17, PDCD5, N4BP2, DIAPH2, RPF2, ABAT, TACR3, NANOG, MTHFD2L, IGF1, VPS28, S100A12, GAMT, RELB, ULBP2, LRP2BP, TMT1A, ERCC3, H3C15,
TLK2, TREX2, SYT4, ZNF551, RAD21, OR2K2, MST1R, FGA, VSTM4, CYB561A3, ECM1, USP50, NARS1, SNAI1, CFAP92, CTBP2, CD96, ZMYM3, DIPK2A, TMEM225, WDR11, RXYLT1, CBLC, ZNG1A, PAX2,
NPTX2, CLXN, VWA7, SLC5A5, DYNLRB1, CA12, SLC35B2, ANOS1, ZNF417, PNMA2, UTP15, GABARAP, TMEM119, PLAAT4, ARHGAP26, DPY19L3, ILDR1, CARD8, GPR63, ITIH1, PRUNE2, LPIN1, NRM, CAPSL, RSF1,
PTCRA, ZNF571, CYFIP1, JCHAIN, HOXA11, CD3D, IFNK, SLTM, EHBP1L1, ZC3H18, NDST3, TRANK1, ZNF592, LRRC34, NDUFA9, CREB1, ECH1, TSPAN8, MGMT, FAM107B, SLC44A3, B4GALT4, ZNF680, CRADD, AIPL1,
AKAP6, NR5A2, UBE2QL1, EDF1, CHCHD5, COL21A1, SCFD1, NETO2, ESRRA, GPR173, ECRG4, TPD52L1, LY6K, DNAH8, ELFN2, PPM1G, CEACAM4, FAM25G, ANAPC1, SLC35D2, HOMEZ, MSH4, METRN, H2AC25, VAMP3,
MFAP5, PTRHD1, TRAPPC2L, ITSN2, AGO3, CIDEB, SPTB, ZNF780B, CWC25, ETNPPL, LRSAM1, ATP1A1-AS1, GBP2, C14orf93, CABCOCO1, METTL2B, CDH19, SDF4, ARL2, EXOC5, TBX19, GALC, CAVIN3, DMTN, LILRB1,
SFXN3, NEDD8, PREP, SEPHS2, HNRNPAB, MMP15, PIH1D2, CFAP20, SYNPO, BCOR, ZNF483, G0S2, E2F4, NOVA2, RAI1, CD33, APOBEC3D, ZFR, NEXN, C6orf47, TBC1D3C, IGSF23, PYGL, COQ7, CATSPERZ,
FRG1, FABP3, HLCS, RASSF8, LMO3, SMARCC1, DAGLB, PTP4A2, C12orf76, DHDDS, TKT, NAT9, SELENOO, ADGRE2, BTK, CLNK, TAL2, HECTD4, DNAH17, ROBO2, VIM, PHF21B, MARCHF3, NIPAL2, SMIM7,
LOC101060360, ALX1, GTPBP1, DNAJA4, RAC1, SRY, TFCP2, MOSPD1, SGCZ, EFCAB6, NRN1, FGF11, NDST4, CCNB2, CCDC106, ZNF772, NSF, HPCAL4, KDM3B, NPY1R, FAM47E, ZBTB16, KCNN4, NOL8, BEST3,
ARID1B, FLVCR2, MROH2A, ZDHHC13, FSCB, DDX54, PPAT, ZNF43, SUGCT, TCF7L2, ZNF346, BECN1, PCSK2, FBXL18, MICOS10, PLSCR4, LYPLAL1, QTGAL, SLC25A15, TOR4A, KCNRG, ATG101, ARL6, CCDC152, CCDC154,
MCL1, MCMDC2, TBX18, LPAR3, PRICKLE3, CARTPT, MAPK1IP1L, L3MBTL4, RAD23B, C2orf76, MRI1, DNAJB9, RAB33B, UNC93A, SLC10A3, MRPS27, BLTP3A, GREB1L, HIGD1C, STS, SRD5A3, DNAL1, PJVK, MAMDC4, AUTS2,
PJA2, USH1G, LRG1, PDE1A, FKBP8, ANKRD30A, ZNF281, RNF212, C1QB, SFTPA2, MAPK8IP1, COXFA4L2, TAF2, RNMT, STING1, IK, EPHA7, SMTNL2, CNNM1, SEC31B, RNF34, CFAP97D1, SLC22A17, GUCY1A2, MRPS17,
CCL23, RIF1, C10orf55, SNX27, ATP6AP1, PAGE3, ENPP2, ZBTB17, CCDC83, STOX2, PIGO, COL28A1, PSMC1, KDR, UPRT, B4GALT2, MRPL22, CCDC6, PPP2R2D, FAM220A, HGH1, ARCN1, VKORC1L1, REG1A, HNRNPR,
KIF17, EPB41L3, TPRN, CFHR1, ATP2A1, KIF6, RANBP17, NUDT2, ENTPD6, TGFB3, UST, ALDH4A1, PASK, AOPEP, COMMD5, NEURL2, IL11RA, THAP12, OAS1, KNG1, GARIN5A, RFC2, PDE1C, VPS4A, SPIN2B,
H2BC18, SBNO1, ATG2A, KLHL17, HMGCR, MEX3B, NIN, GALNT17, MFN2, NHS, SLC2A3, NXPE3, LAMC2, TNFAIP8, ALDOA, TAF1, KIF20A, VIL1, AGFG1, NUMA1, PER3, SF3A2, ERCC1, RASAL1, FAM193B,
CFLAR, ALDH3B2, ETV7, PDGFRL, BICDL1, DDX4, MRPL34, CNTROB, MYC, SLC25A24, SALL4, MT-ND6, MASP2, CSNK1G1, VPS36, TTC9C, SLITRK5, SFTA3, GGCT, RNF38, GARIN2, ATP11C, CLNS1A, PBK, ALKBH5,
RHNO1, ZNF442, NUP58, GSTA5, CCDC9B, RBM19, CXCR5, TCEA2, ARHGAP31, XPR1, AACS, GSDMC, PAFAH2, AZI2, ADAMTS12, CAMK1, STK35, GPSM2, KNOP1, CAGE1, PLPP1, IFI35, FAM89B, PRSS54, GLRX,
ANP32B, MRPL51, RABL6, ITM2A, YWHAH, THAP5, CST8, RPUSD3, CCDC18, CCDC39, CYBC1, CCZ1, CNOT10, MARCHF10, SAP18, CTNNB1, ZIC2, INSR, ZNF107, PMAIP1, HHEX, LUC7L3, PYGB, ALDH1A3, VCX2,
EML2, NDUFV2, LCN8, FUT5, CNBP, ARF3, EIF4E, MYD88, FOXJ3, CREM, POU6F2, GYS1, ANP32A, TTL, OTULIN, PMM1, ATP6V0E2, RPL8, LRRC58, CD99L2, MRTFB, AMT, DLGAP1, DEFB116, DCAF12L2,
TEX10, SLC39A1, AIMP2, UBE2D3, SDHD, ARHGDIG, TAFA5, MRPL40, NPHP1, CUL2, C5AR2, NT5DC3, CAMK2N2, NUDT16L1, TUBB4A, EDDM3A, DEPP1, TCIRG1, INTS1, RECK, CLEC2D, POLR2D, SNRNP25, AAK1, ADIPOQ,
CARF, TCAF2, PRPSAP1, ZNF92, SEMA3F, GASK1A, NAMPT, Q5JPA2, DNAAF3, FUT7, NHSL1, COX6B1, ANKRD10, MACROH2A2, KRTAP4-2, CIMIP2C, DDX51, RNASE1, HSPB3, LIG3, LIN54, EPO, SPTLC1, KLRK1, AC115618,
DHFR2, PANX2, MFF, BCKDHA, UBL7, ORMDL3, NAGPA, TGFBI, RPS15, IGLON5, ZFP28, THBS1, NTF3, SUV39H2, ZNF750, LRRK1, MTIF2, COX14, UFSP1, METTL25, POLE2, KLHL6, TVP23A, OAF, CA8,
PGPEP1, GABRG3, CISD3, PIDD1, ZNF660, POU2AF1, NCBP2L, ACSL6, CST1, ZNF740, DNAJC12, ELP3, SNX7, XBP1, CEP295, ZNF587, MACIR, ACAD9, SLC32A1, AKR1B1, MFSD1, SAMD8, EFCAB12, CYC1, TLE4,
PDAP1, NCAM2, PRDX1, SYF2, RXRA, TMEM70, MAT2B, ELOVL4, VMO1, FCER1G, RUVBL2, MED29, MRE11, PDILT, VN1R1, PER2, EP400, SYNGR3, ENTPD2, ULK2, PRMT1, PRR23B, TCEAL2, SELPLG, SOX18,
ARHGEF4, NIFK, PAOX, IQCC, TMEM132A, DPH7, ACTL9, CCNL1, MATN2, ENTPD7, QRFP, KCNMB1, HERC4, CALML3, MLLT10, BORA, C1QL1, TMEM126A, CRELD1, UBAC2, C1QTNF12, HAPSTR1, PRSS8, TRAK1, LRRC38,
ZHX1, SLC25A38, ADGRA3, MVB12A, VIPR1, GPR22, BIN3, PABPC3, VMA22, AFTPH, PDZD4, C1orf216, FAM228B, FBL, TCF4, RNF123, VBP1, ZNF280B, MAGEF1, CCT7, TUBG2, POLD2, MAP2K1, STX7, DCTN6,
YARS1, TSHR, RAB17, ADCY8, ADD2, CSF3, KAAG1, ASB10, CHORDC1, ANKRD26, ACOT8, C1orf35, SRRM3, SMARCD1, SENP6, SGO1, UBXN6, EIF2D, TFEB, SECTM1, LOC100652824, CDC37, USP17L15, MRPS18C, FOXO3,
GADD45A, CDC42EP1, SMYD4, NIPSNAP3B, ZNF609, ZSCAN22, FOXE3, C8orf74, C1D, LOC100506302, CORO2B, TMEM14EP, STAP2, CEP44, PEX12, LYPD3, SBDS, GDPD1, ARHGAP17, CD164, LOC100996584, MAP1B, SEC61B, TOMM20L, NCOA6,
TUBD1, CALHM4, TSHZ2, GSK3B, ZFP64, CIMIP2B, EVA1A, SLC25A19, DSC2, HTRA2, BFAR, DLEU2L, PDCD7, EAPP, NLRP13, FXYD6, MAP3K3, PLCD1, MARK4, ASB1, YIPF6, VRK3, CR1, MRPL32, AIM2,
DRC8, MKRN3, PDIA3, TIMCC, TSPAN12, MRPL33, CFH, CENPO, RSPO1, PKM, KAT14, PFN2, WAC, ACE2, SLC22A13, MOCS3, RUFY3, TSTD2, TNK1, PPP1R3C, GPX1, MRPL1, PRR13, GDF5, CORO2A,
RASSF4, MRPL4, KNCN, TNRC18, AHCYL2, DOP1A, CRY2, NR3C2, CHADL, TMEM86A, CENPS-CORT, TYW5, FBXL13, SERPINF2, ADGRG4, DRAXIN, IL5RA, MMRN2, GALNT5, MINAR1, CROCC, HBB, LEMD2, SLC25A43, LEPROTL1,
LUC7L2, GLT8D2, MAFA, DTD2, SLC6A17, TTC22, HDGFL2, ACSF2, HYAL4, CRISPLD1, EXOSC3, STARD3NL, RILP, CHST8, MEOX1, GNG4, TMEM163, RPL10A, RIPOR1, IFI30, RPUSD4, ATG16L1, ASIC4, ELAVL3, SLC35A4,
SYCN, PACSIN1, FNBP1L, PEX5L, CHTOP, ZNF514, CAND1, EMX1, PLAAT5, AQP11, ACY1, ARAP1, MCMBP, MST1, PLPPR5, COX20, ZMYM5, RNF26, EPS8L3, ZNF320, BUB1, HMGN1, ANGPT4, SETMAR, EML4,
UACA, PRDX6, SACK1C, JADE3, HERC2, RNF10, CEP126, PAX9, ATG5, TMEM160, RNPEPL1, GASK1B, CERS1, PLOD3, SP140, ZMIZ2, DDX23, SYNJ2BP, COL8A1, ZNF552, EFCAB14, GPR82, RWDD2A, ICOSLG, MRTO4,
RNGTT, NEUROG3, RBFOX2, GTF3C4, FAM199X, CBX5, PAPLN, ZNRF3, E2F1, BBS9, SH3BGRL3, COQ10B, DYNC1I2, CDNF, S100PBP, UNC45B, MEF2C, MYH11, PTGER1, RAB20, CTSH, SPDYE6, FAM216B, UBE2NL, KCNIP3,
TMEM64, CEP63, ADAMTSL4, NCLN, OR14A2, FUNDC2, UBE2I, ZFHX3, C1orf141, DDA1, WDR20, DLGAP5, MID1, MORC3, MDH2, KLHL11, LIN9, RAB11FIP5, NKAP, VARS1, OSBPL3, OOSP1, MRPS26, QSOX1, ANK1,
HRH4, CACNA2D2, MYEF2, ACSBG2, MAP4K4, AFG2A, NID1, CRYBG1, SYT13, TMED10, YIPF7, PF4V1, SOX13, CDK13, TCEA1, TNS3, SCML1, CLDND2, GABBR2, BCL2L11, FHL5, HTR3C, SYVN1, PTPRU, SCGB2B2,
ADGRB1, DIO3, CIMIP6, PDE3A, DEXI, SOD3, HMGA1, S100A11, BRD7, HABP4, RTN3, CFAP410, UBE2A, FZD1, ANXA10, UAP1L1, PLEKHG6, FABP2, STARD5, ETFRF1, TAF5, FGFBP2, FYB1, LRIG2, CPLANE1,
TLR4, CYRIB, GALM, COX4I2, MTMR14, ZNF771, B3GNT6, IL1RAP, NKAIN3, MECP2, PRM2, SLC17A7, TCN2, ISCA2, PPP1R3B, SHTN1, CA14, VPS4B, ZNF251, IGSF6, R3HDM4, RNF126, ZNF181, ATP13A2, LRCH3,
MCCC1, TIMM13, DQX1, KRT31, RAD23A, CETN2, TPPP, MGST2, TSPAN18, RBPMS2, FUCA2, ANXA3, ATP5F1C, DLEU1, CFAP119, STOML3, TNPO1, ZIK1, SPR, MRPL52, OSBPL8, FAM180B, SIPA1L1, MYOCD, LEPROT,
AIDA, PPP1R9A, GRTP1, KRT75, BCAS3, TNRC6C, RTL6, RPL39L, P2RX4, NUDT15, NUDT3, RAB22A, FOXJ1, MAN1A2, MPV17L2, AMTN, TENT5C, ZNF805, LST1, MPHOSPH10, PURA, OIP5, RDH11, GTPBP6, MBD6,
HSPA13, ANGEL2, XRCC4, GLYR1, ZNF668, CCR1, PLXNB2, HOXC13, AVPR2, FAM27B, OVOL3, NFKBIL1, RFPL1, DDX47, ACE, PSME3IP1, POLR3G, POTEH, THOC2, CAV2, ANGPT1, MARS1, ZNF496, ZZEF1, RPS6KB2,
DNM1, PRSS27, CYP2B6, XDH, BLCAP, PAPSS1, FAM170B, SH3KBP1, NTRK3, STYXL2, HPD, ZSCAN18, CUL4A, TRAPPC1, MPST, MINDY3, GPX8, MPV17, AIFM1, MTRES1, SGK1, CDC42EP2, PTPRR, NFKBIE, RPL7,
CAPZA1, CDC42BPB, NOP14, KLK1, CARS2, GFOD2, USP6NL, EPHA10, GHR, RSPRY1, MON2, RWDD2B, SHANK3, NDST1, SOX5, PHOSPHO1, LYRM9, TBC1D13, ZNF837, GCFC2, NBR1, CAMK1G, VIP, ASPM, LRATD2,
MANF, ZC3H10, KRABD4, C2CD2L, AKIRIN1, SCLY, GSTA2, GJA5, PITRM1, SLC37A1, NPY, UGGT2, CYP11A1, BPIFB1, CLCN6, MSH2, RASGRP2, CNST, ACTG2, RNF6, ZNF7, FSTL3, UCK1, HMBS, ITPR1,
NRG2, DISP3, TLCD2, ADCY3, ZNFX1, SLC67A2, CHMP5, ZNF207, GTF3A, TLR5, ZNF691, PRAMEF8, RPL30, HS3ST1, ZFPM2, SMS, KIF26A, COX8A, HENMT1, SIAH1, CD300LD-AS1, ANKIB1, IHO1, ALDH9A1, DDIT4,
MKRN1, GNB5, CIB4, ZNF747, ZDHHC6, PGS1, PDE6C, DEFB129, SLC2A8, IDI2, DRICH1, DUSP11, MESP1, SEMG2, TOMM40L, FAM90A1, ACADSB, PPIB, BTBD8, MAN2A2, ALLC, POM121L2, ETF1, IL40, FCHSD1,
ACSS1, SLC19A3, SLC11A2, ZNF664, DLC1, MAD1L1, GLB1, PTPN20, BAIAP3, TM4SF5, ARL3, SPATA31E1, SEC24D, AGAP2, ALDH18A1, FAM53A, NEK5, SRP72, PPM1A, KIF26B, GTF3C3, SFXN2, GNL3, CCDC15, PIGP,
IGF2R, RAB3GAP2, ANKUB1, KIF18A, GPR156, KRT18, SVEP1, CFAP263, UBN2, CRABP2, HSPA9, NAALAD2, FBLN2, PTPRF, BHLHE40, ARHGDIB, SEMA6B, LDAF1, NCBP1, PCARE, ALG3, STRIP1, GCK, CTH, RSL24D1,
SCD, ATP8A1, MKRN2, ZDBF2, ZXDB, CSPP1, RNF125, ZNF462, FABP1, SLC25A34, PGGHG, LRRC74A, SEPTIN11, ANKRD16, TSNAXIP1, KCNT2, NT5E, DEFB113, TMEM214, RPL39, OBI1, NDUFB3, SCN2A, STX8, MRPS6,
LRCH4, SERPINB5, PCED1A, RPL28, SFT2D1, GUCY1A1, ITPRID1, TMX4, DHRS9, C3orf38, PROZ, CCDC170, ARHGAP11A, FOXRED2, PSMF1, NPC2, DARS2, DNAJA2, B3GNT1, ZNF764, LGALS12, CENATAC, CLRN1, DZIP3, USP42,
MSANTD3-TMEFF1, MAGT1, FRG2, MPND, ZNF404, SCAF1, TGFBRAP1, FBXL15, MAIP1, CAMSAP1, VPS13C, IGF2BP1, KLF11, FAM91A1, VTI1B, ABCD2, ANKRD27, ZNF816, STOML1, D3DNK7, DACT1, MT1E, SESTD1, SNRPD2, RPL27A,
HPSE2, SLC16A6, NCOR1, IL16, C1orf52, HTR3B, PKIG, YES1, LOC100506127, AURKAIP1, YI025, RPRD2, MT3, ZNF142, UGT2B15, SERTAD3, UBE2D2, IFNAR2, BDNF, NPHS2, ZNF396, TAL1, PROK2, MYLIP, KRTAP21-3,
GDPD3, MMACHC, ALOX15, GRIK1, AP4E1, SCAF8, DNAJC9, RPS6KB1, TBC1D8B, OTULINL, AVL9, FERMT3, FARS2, CHRM5, INPP5B, ZNF583, AMDHD2, CNPPD1, GCN1, LRRC49, NDRG1, EXOSC10, RBM3, LONRF3, LOC100128264,
GLT8D1, TRIM25, G3BP2, GLO1, CNNM2, DDI2, MPPE1, TENM3, SLC66A1LP, PHKG1, RIPK2, MOB3A, KLHL5, SNX9, MASP1, RBMXL1, HOXD12, ANAPC7, TTC27, PP2D1, SLC71A3P, CCDC140, SLC16A4, AGPAT1, CSTF2T,
ADGRA2, METTL24, KIDINS220, TMEM43, SND1, NID2, ZNF607, TCHH, RGL4, SWI5, B8ZZY5, SPTLC3, MEAK7, BSX, A-575C2, P3H2, EXOSC2, PALMD, PFDN2, TXNDC15, FAH, SACK1F, CALHM6, AKR1C8, TDRD3,
CLCA4, TUBG1, NLRP6, TBX15, TP53I13, FAM89A, PANK2, SEPTIN5, XPOT, BMP2K, ZDHHC21, SOX1, AXDND1, RBBP8NL, CUTC, RMDN1, TNKS2, ROBO1, ZNF366, SYNE1, MED19, SPATS2, ZNF501, NSUN3, PAFAH1B1,
PRKD2, LINC02908, RFX1, NUDCD3, USP22, UCP2, SNX4, DLL1, RAD54L, GSTO1, KCNJ16, SHROOM4, F6X152, RMI1, SMIM8, HARS2, C4BPB, MRPL58, PIK3R2, GPM6B, TEX29, CCDC125, LMF2, CPB2, SETD5,
C3orf52, RABGAP1, SLC8A3, SMPD4, UGT2B4, PCDHB8, PLD2, RAB3A, HEMK2, TBL1Y, HHLA2, DNAJB5, PKD1L1, LRRC26, NXPH1, CNTLN, DNAAF10, INSRR, ARID4A, EPHA3, MAP4K2, PIGM, METTL27, ESCO2, HIP1,
NENF, ADGRB3, YT011, UROD, TGFB1, TMEM59, USPL1, PUS1, DUSP6, SLC25A28, SLC2A1, NCOA2, ATRX, STEAP2, RNF186, CLDN20, CEP152, NGEF, PSMD6, PIGR, SUPT3H, OFD1, PNCK, PLK1, RALB,
NUDCD2, PARP9, RNF214, RNF130, HBG2, RPGRIP1L, PHF20L1, SPRYD3, KDM6A, RAMAC, ELOVL5, DHRS11, PIK3IP1, VASP, MRM1, TMSB4Y, ZFP42, TKFC, ZNF8, DBP, SLC25A3, HSPB2, FKBP1A, PRKG2, COG2,
MAP7D2, DNAH7, FERRY3, TBC1D23, PCDH12, CLU, SOCS4, PDE4DIP, ZNF268, ARHGEF12, VWDE, SPATA31H1, CDCP2, NOP2, TPH2, ARAP2, CNTN4, LPAR4, WSCD1, CAPS, DPP8, STEAP3, COL9A3, RBM20, CTBS,
GNB4, UQCRQ, SPEF1, ADAM12, TNS1, CNBD1, ITPRIP, TRAM2, GOPC, MIR1-1HG, TFDP2, RAB24, CIMIP2A, TUT7, HERC6, PALD1, EPHA2, ZNF80, TUFM, ZNF789, MTRF1, VEGFA, DHCR7, NDFIP2, EIF4H,
LHCGR, ANKS4B, S100Z, PREX2, PITPNB, PRMT5, CRP, APOO, NUP54, PKNOX1, CHRNA5, PEX5, OR2T11, SINHCAF, DCAF4, MLXIP, HYDIN, FHDC1, PRPF4, SLC39A7, LCE5A, PMFBP1, LAMB4, ALDH5A1, GABARAPL2,
MYNN, USP37, FAM20C, SLC9B2, DNAJB2, SMYD3, ZNF574, NIBAN3, DUT, ABCC1, DDR1, PKNOX2, ZNF169, RNF149, MGAT3, IQSEC3, MRRF, SMTNL1, RAB3GAP1, ZNF521, VPS35L, HINT1, GPRC5B, FRZB, TIMM21,
HSD3B7, GTF2B, CNR2, CDC42BPG, ERO1A, CAV1, MS4A3, ZMAT1, FADS1, CYP27A1, FAM170A, CCDC32, ARRB2, FAS, ANKS1A, USP32, MOCOS, SYNRG, ITPKC, TSLIG3C, ZCCHC14, MCEE, ABCA9, RSKR, GRM5,
FNIP2, TOM1L2, PAQR9, AURKB, TMEM176A, MRPL53, ZMAT2, DLG2, ZNF266, UNC5C, CDC26, OTUD7A, SS18, MKNK1, CPAP, PODXL, SERAC1, RABL2A, BIRC2, TMEM131, RAPGEFL1, SIPA1L3, AUP1, TWIST1, GRIK2,
ASB8, SLC26A4, LMNA, FRRS1, ZFP69B, NOX4, PNKD, NUAK2, SCYL3, PCDH18, BRPF3, COL19A1, AKR1C4, RALGPS1, TP53BP2, COX18, LCE3E, CALN1, NELFE, NAA25, MSMP, POLR2I, SLC25A1, ARMCX6, MYBPC2,
MXD4, CWC27, DUSP23, DPPA5, PDK4, UCHL5, CCDC182, COL12A1, MAP3K15, MGRN1, ZNF507, SMPDL3A, TRAF4, C1orf56, RNF25, CTSG, DDX5, CAPN2, HMGN4, TSPY2, NACC2, PITPNC1, DSG1, VCAM1, KRABD3,
DAZAP2, S100A2, MED30, VWF, ZNF22, IFT56, COPG2, RASA4, SRSF7, DAZ4, MTOR, CSNK1A1, CHMP3, CD3E, GSTM2, NDRG2, BOD1L1, CCDC38, CRYBA2, PCGF2, ANKFY1, GAS2L2, RGS16, NFATC2IP, PDRG1,
GDF2, PEX2, DMRTA2, ERF, SNCAIP, LINC02897, SP6, TMEM123, LINC02902, MED12L, TK2, MAPK15, MRPL14, BCAP29, GOLGA8N, FAM13B, GABRQ, MACROH2A1, RTN4IP1, CLIP4, SRGAP2, ELOVL7, FICD, PPP1R21, ADAMTS1,
MET, LNX1, ABCA6, SREBF2, MX1, RLF, BUD23, KAT5, INTS12, DROSHA, ABHD6, ZCCHC9, CARNMT1, GLYATL2, NIT2, VEZT, RAB27B, KCNF1, HPF1, SIMC1, CBLB, DZIP1L, ABRAXAS1, FKBP9, PXDC1,
RARB, DCAF4L2, BRIP1, SCEL, CRYL1, SIRT5, EIF2A, MIX23, WDR5, DOCK11, TMEM87B, KLHL41, CFAP70, PAQR4, BGLAP, CPXM2, TIAM2, TCHP, POLR2F, UBE2V2, CARD19, ZNF611, AK2, NBPF20, UBE2B,
GAS2, TANGO2, DGAT2, PIM2, WASHC3, RIN2, SEMA6D, ARMC6, ZFAT, SAMD4B, CMC1, FUNDC1, MLLT6, SLC35A1, PIAS3, PQBP1, TGIF2, CDK17, VAT1, ZNF559, RNF24, ZNF454, FBXW9, HYI, SLC35E2A,
ERCC8, B3GNT9, EIF3B, EIPR1, FECH, RHBDD3, BARHL2, RPL10, ANKRD39, ASPHD1, OGA, ZBTB8A, AK3, MARCHF7, CHRNB1, HASPIN, CCDC137, ARHGAP4, MPC2, SNX32, DMGDH, FCHO1, MCTS1, IFT70B, RMP64,
ENOX2, TTR, RAD50, LIN28B, SNAPC3, ATF4, C19orf12, MAST3, SLAIN2, SLC2A2, PAFAH1B2, CTSA, CPA5, CPQ, ASRGL1, WNT9A, IGFBP6, F5H5A5, PKD1, SCAPER, KCNIP4, SMARCA5, MARCHF8, HMGCS1, TAAR1,
ACOT9, YY1, ASL, COX19, ZNF684, EOLA1, ASB15, NAP1L3, IL18RAP, TRNT1, LMBRD1, FOXC2, SLC25A40, MEA1, HNRNPH2, PRSS3, GMNN, TCEANC, PAXBP1, IFT88, TRIM7, SH3BP5, CDIP1, ENC1, SLC25A20,
SZT2, ZNF473, ACVR1, PARP15, SLC27A1, C10orf90, SKIC2, MBIP, CPSF4L, KHNYN, GGT7, ZNF385A, ILRUN, TMCO4, CNR1, RPL35A, CHAC2, CD38, CXCR3, CNOT8, PLEKHG7, CHLSN, ZNF213, SLC15A1, RNF20,
NFRKB, ARHGAP5, OIT3, KIF14, KERA, ALPG, TRPT1, SLC35F5, ZNF90, PGM2L1, NMNAT1, ZNF91, ROBO4, GPR78, AP3S2, PRAG1, ERMARD, NUCKS1, TLR3, ODR4, GLRX3, ZNF189, NUP155, OR2M4, RPL37,
RNF185, UBTD1, MTRFR, PPP3CC, TRNAU1AP, AGBL5, LNX2, EPB41L5, CAMK2A, FAT1, SCARF2, COP1, C1S, C10orf67, C6ORF50, CHD6, RGS6, HM13, SLC38A12, NEFM, CD99, SLC4A8, PPDPFL, THBS3, SLC66A2,
DNAH3, NOAZFP, ACYP2, TACC3, FOXP2, SELENOF, SEPTIN12, PPP1R11, CST6, TP53I3, WASF2, PDHA2, KCNE2, ZNF512, CFAP251, AXIN2, IGHMBP2, FAM120AOS, MAP3K10, NFIB, BMAL1, PIP4K2C, PLXDC1, SSH1, ST8SIA1,
ANP32E, CFAP73, CRLF2, LLGL1, UFD1, VSX2, CASD1, ATP6V0B, PERM1, SNRPC, RIOK2, SH3GLB2, ASB14, TIMD4, EGFL8, CRAT, GLI3, NDUFAF6, CCT8, ZNF704, FITM1, SHLD2, TXNDC17, TAF1B, PLPP3,
POLD4, F2Z352, ATN1, ZBTB22, C12orf60, ADAM29, FLT3, ILDR2, COMMD1, HAVCR2, ACTL8, SET, MRPL11, CYSTM1, RBP1, C8orf44, SIRAL2, ZNF420, ZC3H15, YIPF1, MS4A2, SERPINC1, PPP2R3C, CDKAL1, JMJD6,
SURF1, POTEC, CADPS2, EGFLAM, ARRDC5, STIMATE-MUSTN1, TPST2, RYR1, SSX2B, TP63, STK31, PLPP4, SELENBP1, TSACC, EIF2AK3, TPMT, USP39, CCNI, EP300, FKSG49, NANOS1, HESX1, SKIC8, BLNK, PRKCA,
CRPPA, GRHPR, THAP2, SPINT2, IFT74, AKR1C3, CTNNBIP1, C1orf21, MPDZ, CERK, RNASEH2B, YY1AP1, SUZ12, SYTL1, ACSS2, SMURF2, BLMH, SOD1, RBM34, ALDOC, LIPI, CCND3, HINT3, MAPKAP1, BET1L,
MTSS1, COLEC11, CCDC30, PRRG1, TRIM64C, TSPAN9, TRIML1, COCH, SNRNP40, CHRDL2, REL, NDUFS7, ZNF687, TAC4, PCLO, UNC50, ATG12, EME1, PHLDA3, IP6K3, CD2, ARX, DPY19L4, RHBDD2, ADAMTSL2,
NSD3, POLR3GL, SERPINB12, LACC1, NBPF4, TRIM2, SYT2, KCNA4, ERBB3, SERINC3, SELENON, CBFA2T2, OCEL1, PPARG, ZNF787, CHUK, NUDT12, RASGRP1, COX6A1, OR8K1, MCRS1, LZTR1, HGSNAT, EIF4E1B, SLC27A6,
BEX5, WDR75, SLC17A8, IGSF5, MCRIP1, TMIGD1, TMUB2, HSPB8, VPREB3, PGM1, POM121C, EI24, UBE2V1, COL5A2, C21orf58, PTH2, UPK1A, MEIS3, NIF3L1, ATOX1, CNDP2, CDKL4, SGPP2, TUSC1, PFKFB4,
ZNF562, TRMT2B, WDR74, GSTM1, VMP1, DDX25, TET3, ZNF548, FBXO16, PAGE1, CABP2, ZNF26, EFNA2, ZNF185, RPL36A, SAXO1, CEP350, ZNF76, FAM24A, PREX1, ANKK1, GNAT2, LOC389199, COG1, DCAF10,
DMBT1, RAP1A, ASMTL, ACOT1, DYDC1, EZH2, CSK, CHD2, HDHD3, CRTAP, CEP290, BEX1, ATP5MK, POM121, THAP1, RCHY1, Q8NGM6, BRD10, EIF4EBP3, UBLCP1, PGA4, GSX1, NEDD4L, CASQ1, KRTAP8-1,
DEDD2, RP9, CSMD2, PRLH, GNAI3, SETDB2, WNT3A, FILIP1, PRELP, MTCP1, CDK2AP1, CFAP276, ZNF25, MTHFD1L, SEPTIN7, MAX, SENP3, NOTCH2NLA, PRKAB1, FAM20A, PDHA1, COBL, CTXN2, S100P, C1orf226
